Glutathione synthetase deficiency with 5-oxoprolinuria
Homo sapiens, Orphanet rare diseases and associated genes

Identifier: ORPHA:289846
Parent terms: is a Glutathione synthetase deficiency

Associated genes (1):
- GSS (glutathione synthetase): disease-causing germline mutation(s) (loss of function)
